# macular corneal dystrophy

Organism: Mus musculus
Source: Alliance of Genome Resources disease annotations
Evidence codes: IEA electronic annotation

A corneal dystrophy that is characterized by corneal haze, bilateral loss of vision, eventually necessitating corneal transplantation resulting from progressive punctate opacities in the cornea.

Associated genes (2):
- Chst4 (carbohydrate sulfotransferase 4): implicated via orthology, IEA based on chst6 (Dre)
- Chst5 (carbohydrate sulfotransferase 5): implicated via orthology, IEA based on CHST6 (Hsa), chst6 (Dre)

Identifier: DOID:2565
Synonyms: corneal dystrophy, macular type; corneal macular dystrophies; Fehr corneal dystrophy; Groenouw type II corneal dystrophy; MCD
Parent terms: is a stromal dystrophy
